GO term: allyl-alcohol dehydrogenase activity
Species: Mus musculus
Database: Gene Ontology annotations
Description: Catalysis of the reaction: allyl alcohol + NADP+ = acrolein + H+ + NADPH.
Identifier: GO:0047655
Parent terms: is a oxidoreductase activity, acting on the CH-OH group of donors, NAD or NADP as acceptor
Aspect: molecular function
Evidence codes: IEA electronic annotation; ISO sequence orthology; ISS sequence or structural similarity

Genes annotated directly (5):
- Akr1a1 (aldo-keto reductase family 1, member A1): enables, IEA; ISS; ISO
- Akr1b1 (aldo-keto reductase family 1 member B): enables, IEA; ISS; ISO
- Akr1b10 (aldo-keto reductase family 1, member B10): enables, ISO
- Akr1b7 (aldo-keto reductase family 1, member B7): enables, ISO
- Akr1b8 (aldo-keto reductase family 1, member B8): enables, ISO
